negative regulation of multicellular organismal process
Caenorhabditis elegans, Gene Ontology annotations

Any process that stops, prevents, or reduces the frequency, rate or extent of an organismal process, the processes pertinent to the function of an organism above the cellular level; includes the integrated processes of tissues and organs.

Identifier: GO:0051241
Synonyms: down regulation of multicellular organismal process; down-regulation of multicellular organismal process; downregulation of multicellular organismal process
Parent terms: is a negative regulation of biological process; is a regulation of multicellular organismal process
Regulates: negatively regulates multicellular organismal process
Child terms with annotated genes: negative regulation of cytokine production (1); negative regulation of multicellular organism growth (10); negative regulation of muscle contraction (2); negative regulation of organ growth (1); negative regulation of behavior (23); negative regulation of post-embryonic development (70); negative regulation of cell activation (1); negative regulation of nervous system development (17); negative regulation of ovulation (4); negative regulation of digestive system process (2); negative regulation of tube lumen cavitation (1); negative regulation of vitellogenesis (1)
Aspect: biological process
Evidence codes: IEA electronic annotation

Genes annotated directly (1):
- Y46G5A.29 (uncharacterized protein): involved in, IEA

Further genes annotated to more specific terms (126):
flp-10, ins-39, nlp-1, egl-6, ivph-3, ins-6, unc-40, let-653, nlp-14, hpl-1, sdz-19, daf-4, lin-32, egl-3, mgrn-1, lin-42, egl-4, lin-52, egrh-1, ets-6, fsn-1, xpf-1, ins-35, tam-1, dop-2,
dpy-11, flp-16, dpl-1, cyy-1, gen-1, daf-8, gon-14, slx-1, mec-4, daf-28, spat-3, cnd-1, nsun-5, ubh-1, rpm-1, trr-1, lin-15B, met-1, flp-8, gei-4, odr-1, chd-3, lon-3, daf-14, lin-54,
lury-1, oma-2, dpy-22, dat-1, lin-38, sli-1, apr-1, lon-1, lin-53, sft-4, ddi-1, hda-1, flp-12, flp-20, ppm-2, flp-17, png-1, ngn-1, ark-1, wee-1.3, daf-11, lin-9, ZK662.5, hid-1, pqm-1,
efl-1, eat-4, efa-6, daf-16, sra-13, K07B1.7, glo-4, gon-1, egl-21, tra-4, lon-2, sor-3, let-418, Y32B12B.4, ins-3, daf-25, rig-6, dec-7, nsun-1, unc-31, sop-2, F19F10.11, swsn-1, daf-1, oma-1,
pry-1, lin-37, npr-22, lin-8, rad-54.L2, cat-2, lin-35, lin-13, mig-32, C17G10.13, clec-38, lin-29, met-2, vhp-1, spv-1, slt-1, gcy-12, kpc-1, daf-2, ins-4, ins-2, lin-14, daf-7, lin-15A, unc-119,
hpl-2
